Organism: Homo sapiens
Source: Harmonizome dataset HMDB Metabolites of Enzymes
Set type: metabolite
Association: protein-metabolite associations by manual literature curation
Measurement: association by literature curation

Genes (120):
AGK, AKAP13, ARAF, ARHGAP29, ARHGAP45, ARHGEF2, ARHGEF28, AWAT1, AWAT2, BRAF, CDC42BPA, CDC42BPB, CDC42BPG, CDIPT, CDS1, CDS2, CEL, CHN1, CHN2, CHPT1, CIT, DAGLA, DAGLB, DEF8, DGAT1,
DGAT2, DGAT2L6, DGKA, DGKB, DGKD, DGKE, DGKG, DGKH, DGKI, DGKK, DGKQ, DGKZ, GAL3ST1, GMIP, KSR1, KSR2, LIPC, LIPE, LIPF, LIPG, LPL, MOGAT1, MOGAT2, MOGAT3, MYO9A,
MYO9B, PCYT1A, PDZD8, PGS1, PITPNM1, PLCB1, PLCB2, PLCB3, PLCB4, PLCD1, PLCD3, PLCD4, PLCE1, PLCG1, PLCG2, PLCH1, PLCH2, PLCZ1, PLEKHM1, PLEKHM1P1, PLEKHM3, PLPP1, PLPP2, PLPP3, PNLIP,
PNLIPRP1, PNLIPRP2, PNLIPRP3, PNPLA2, PNPLA3, PNPLA4, PRKCA, PRKCB, PRKCD, PRKCE, PRKCG, PRKCH, PRKCI, PRKCQ, PRKCZ, PRKD1, PRKD2, PRKD3, RACGAP1, RAF1, RAPGEF2, RASGRP1, RASGRP2, RASGRP3, RASGRP4,
RASSF1, RASSF5, ROCK1, ROCK2, SGMS1, SGMS2, SNTG1, STAC, STAC2, STAC3, TNS2, TRPC3, TRPC6, TRPC7, UNC13A, UNC13B, UNC13C, VAV1, VAV2, VAV3

Gene set: DG(24:1(15Z)/24:1(15Z)/0:0)
Link: http://www.hmdb.ca/metabolites/HMDB07848
